# MP:0002651 abnormal sciatic nerve morphology

Organism: Mus musculus
Source: Enrichr library MGI Mammalian Phenotype 2017
Set type: genes associated with a phenotype

Genes (31):
- Adgrg6 (adhesion G protein-coupled receptor G6)
- Aire (autoimmune regulator)
- Apoe (apolipoprotein E)
- Clp1 (CLP1, cleavage and polyadenylation factor I subunit)
- Cox6a1 (cytochrome c oxidase subunit 6A1)
- Dst (dystonin)
- Ebf2 (early B cell factor 2)
- Egr2 (early growth response 2)
- Fig4 (FIG4 phosphoinositide 5-phosphatase)
- Gabbr1 (gamma-aminobutyric acid type B receptor subunit 1)
- Galc (galactosylceramidase)
- Gars1 (glycyl-tRNA synthetase 1)
- Lama4 (laminin, alpha 4)
- Large1 (LARGE xylosyl- and glucuronyltransferase 1)
- Lgi4 (leucine-rich repeat LGI family, member 4)
- Lmna (lamin A)
- Lpin1 (lipin 1)
- Mtmr2 (myotubularin related protein 2)
- Nefl (neurofilament, light polypeptide)
- Nfasc (neurofascin)
- Ngfr (nerve growth factor receptor (TNFR superfamily, member 16))
- Nrdc (nardilysin convertase)
- Pla2g6 (phospholipase A2, group VI)
- Pou3f1 (POU domain, class 3, transcription factor 1)
- Rab18 (RAB18, member RAS oncogene family)
- Rnd3 (Rho family GTPase 3)
- Rrm2b (ribonucleotide reductase M2 B (TP53 inducible))
- Serpine2 (serine (or cysteine) peptidase inhibitor, clade E, member 2)
- Slc12a6 (solute carrier family 12, member 6)
- Sptbn4 (spectrin beta, non-erythrocytic 4)
- Vegfa (vascular endothelial growth factor A)
